# APP-related cerebral amyloid angiopathy

Organism: Homo sapiens
Source: Alliance of Genome Resources disease annotations
Evidence codes: IAGP association of genotype and phenotype

A cerebral amyloid angiopathy that has material basis in an autosomal dominant mutation of APP on chromosome 21q21.3.

Associated genes (1):
- APP (amyloid beta precursor protein): implicated, IAGP

Identifier: DOID:0070028
Synonyms: Cerebral Amyloid Angiopathy, App-Related; Cerebral Hemorrhage with Amyloidosis, Hereditary, Dutch Type; cerebroarterial amyloidosis, APP-related; HCHWAD; hereditary amyloidosis with cerebral hemorrhage, Dutch variant
Parent terms: is a autosomal dominant disease; is a Cerebral Hemorrhage; is a Familial Amyloidosis; is a cerebral amyloid angiopathy
